Organism: Danio rerio
Source: Alliance of Genome Resources disease annotations
Evidence codes: IEA electronic annotation

Associated genes (1):
- mir140 (microRNA 140): implicated via orthology, IEA based on MIR140 (Hsa)

Disease: spondyloepiphyseal dysplasia Nishimura type
A spondyloepiphyseal dysplasia characterized by disproportionate short stature with short limbs, small hands and feet, midface hypoplasia with a small nose, mild spondylar dysplasia, delayed epiphyseal ossification of the hip and knee, and severe brachydactyly with cone-shaped phalangeal epiphyses that has material basis in heterozygous gain-of-function mutation in the MIR140 gene on chromosome 16q22.1.
Identifier: DOID:0112288
Synonyms: SEDN; SPONDYLOEPIPHYSEAL DYSPLASIA MIR140 TYPE NISHIMURA
Parent terms: is a autosomal dominant disease; is a spondyloepiphyseal dysplasia
